Organism: Homo sapiens
Source: DisGeNET, all sources
Class: Disease or Syndrome

Score below 0.1, mostly text-mined (7):
- TTR (transthyretin)
- APOA2 (apolipoprotein A2)
- ADCYAP1 (adenylate cyclase activating polypeptide 1)
- AGER (advanced glycosylation end-product specific receptor)
- MOK (MOK protein kinase)
- GPR162 (G protein-coupled receptor 162)
- LPAL2 (lipoprotein(a) like 2 (pseudogene))

Disease: Age-related amyloidosis
UMLS: C0268406
